Compound: mitotane
Species: Homo sapiens
Database: DSigDB
Evidence: ChEMBL activity

Targets (1):
- ATM (ATM serine/threonine kinase): Potency 28183.8 nM
